Organism: Bos taurus
Source: Gene Ontology annotations
Aspect: molecular function
Evidence codes: IEA electronic annotation

Genes annotated directly (1):
- IFNAR1 (interferon alpha and beta receptor subunit 1): enables, IEA

GO term: JAK pathway signal transduction adaptor activity
The binding activity of a molecule that brings together two molecules of the JAK signal transduction pathway, permitting them to function in a coordinated way.
Identifier: GO:0008269
Parent terms: is a signaling adaptor activity
